Organism: Bradyrhizobium diazoefficiens USDA 110
Source: iModulonDB, dataset modulome
Method: independent component analysis of an RNA expression compendium
Expression variance explained: 1.20%

Member genes:
- bll7663
- blr5226
- bsl8265
- bsr6573
- blr5625
- blr5626
- blr6103
- bll4718
- blr0306
- blr5234
- bll5451
- bsr7184
- bll7143
- bll2692
- blr7608
- blr5227
- blr6572
- blr6571
- blr5712
- blr4255
- blr2451
- blr6978
- blr7740
- bll5833
- blr5221
- blr6979
- blr3770
- bll2855
- bll7519
- bsl1208
- blr3832
- bsl1870
- bll5219
- blr0676
- bsr6782
- blr5220
- bll4044
- bsl6617
- blr5231
- blr1404
- blr7900
- blr6578
- blr6579
- blr3973
- bll7158
- bll7606
- bll2446
- bll5342
- blr5233
- bll7789
- blr5235
- blr2450
- blr5230
- blr8190
- blr5768
- blr5236
- blr4031
- blr5832
- blr2556
- bll0718
- bll6909
- bll0556
- bll5660
- bll5217
- bsl1884
- blr0765
- bll0531
- bll0557
- blr1206
- blr0376
- bsl5717
- blr5564
- blr7253
- bll5372
- bll7863
- blr1253
- bll7605
- bsr5223
- blr2721
- bll6908
- blr0366
- bll0459
- bll6137
- blr5716
- bll1144
- bll1244
- blr8062
- bll0668
- blr4151
- bll7768
- bll5661
- bll0649
- bll0669
- bll2173
- blr4046
- blr7254
- blr5228
- bll5218
- blr0680
- blr0571
- bll0692
- blr6173
- bll5659
- bll1145
- bll5557
- bsl4014
- bll7889
- bll4531
- blr3767
- bll5452
- blr7528
- bsl5224
- blr1100
- bll6449
- bll0646
- bll1112
- blr5229
- bll5159
- blr6174
- bll2445
- blr5222
- blr2264
- blr1254
- bsl5225
- blr5116
- bll0555

iModulon: HrcA iModulon
Regulator: HrcA
Function: Chaeperone
Category: Translation
Overlap with the known regulon: precision 4%, recall 71%
